Organism: Schizosaccharomyces pombe
Source: PomBase single-locus phenotype annotations

Genes whose perturbation gives this phenotype (1):
- orb6 (serine/threonine protein kinase Orb6): orb6-25 (unknown, Not assayed or wild type, microscopy) PMID:18495844

Phenotype: increased variability of angle of spindle pole body-led chromosome movement during mitotic interphase
A cellular process phenotype observed in the vegetative growth phase of the life cycle in which spindle pole body (SPB)-led chromosome movement in mitotic interphase takes place at an angle that varies more than normal. Normally, the SPB oscillation angle remains nearly parallel to the long axis of the cell.
Identifier: FYPO:0007390
Synonyms: increased variability of angle of mitotic SPB oscillation during mitotic interphase; increased variability of angle of mitotic spindle pole body movement during mitotic interphase; increased variability of angle of mitotic spindle pole body oscillation during mitotic interphase; increased variability of angle of SPB-led chromosome movement during mitotic interphase; increased variability of angle of spindle pole body-led chromosome movement during interphase of mitotic cell cycle; increased variability of angle of spindle pole body-led chromosome movement during mitotic interphase during vegetative growth
Parent terms: is a abnormal spindle pole body-led chromosome movement during mitotic interphase
